Gene set: abnormality of the cerebral subcortex
Species: Homo sapiens
Database: Harmonizome dataset HPO Gene-Disease Associations
Description: An abnormality of the cerebral subcortex. (Human Phenotype Ontology, HP_0010993)
Link: http://compbio.charite.de/hpoweb/showterm?id=HP:0010993
Set type: phenotype
Association: gene-phenotype associations by mapping disease genes to disease phenotypes
Measurement: association by data aggregation

Genes (357):
CLP1, RECQL4, UBE2A, ELN, PDGFRB, PC, SETBP1, TMCO1, EHMT1, GTF2I, PSAT1, WDR35, AHDC1, NELFA, MOCS1, TARS2, FOXP2, NSD1, CHL1, COL4A1, OTX2, SNAP29, ABCD1, PRKN, CRBN,
GCSH, UPF3B, TMEM138, ASNS, RPS6KA3, DIS3L2, KAT6B, QARS, CEP57, D2HGDH, POLG, VPS13B, KCNAB2, BUB1B, KCNQ2, RAI1, CC2D2A, PCNT, PNKP, PTDSS1, COG4, CEP41, SHANK3, FH, GTF2IRD1,
FAT4, TMEM231, ARNT2, MT-ND6, WNT3, ARHGAP31, TYROBP, C12orf57, DYNC2I2, WDR62, AMPD2, HCCS, KIFBP, PAFAH1B1, SLC9A6, GBE1, RB1, VPS13A, GLI2, FA2H, ACADS, EARS2, ERLIN2, KIF2A, RTTN,
SMARCA4, GLDC, SIX3, CRH, EMX2, WDR81, PTCH1, SLC25A19, CPLANE1, HTRA1, SEPSECS, DPYD, TCTN1, PDGFB, L2HGDH, VRK1, DCHS1, NFIX, ERCC8, RPGRIP1L, EFNB1, SOX11, CEP290, PDHX, LIMK1,
SLC12A6, C2CD3, KIF7, DDX59, HSD17B4, TK2, TSC2, TMEM70, TCTN2, ALX3, POMK, PIGA, TREM2, TBL2, PTEN, TMEM216, TUBA1A, LMNB1, CSPP1, GNAO1, MTRFR, ZNF423, DYNC2H1, ETHE1, RAB18,
MBTPS2, ZSWIM6, BMP4, UBE3B, DDHD2, MRPS22, TBC1D20, ATP8A2, RNASEH2B, PDYN, SOX2, LRRK2, HIC1, PDHA1, ZDHHC9, ATRX, BUB3, NAA10, SLC46A1, PDE8B, PEX1, GJB1, TREX1, AP4B1, OFD1,
FOXG1, NAGA, FIG4, CNTN4, KRAS, KCTD7, B3GNT1, GFM1, ASXL1, GLI3, HRAS, DCX, ARFGEF2, NSUN2, CA2, ATL1, B3GLCT, SKI, CSF1R, DHCR7, CDON, ZFYVE26, FBXL4, POMT2, IFIH1,
AARS2, DHCR24, FTL, RXYLT1, GDF1, SALL1, SLC20A2, PROKR2, YWHAE, IER3IP1, MRPS16, HIBCH, LAMA2, PORCN, L1CAM, CLIP2, CYP27A1, TMEM67, RAB3GAP2, FKRP, MLH1, TSC1, FAM111A, OCRL, DOCK7,
RBM10, VAX1, MOGS, EPG5, LAMB1, PRRX1, POMT1, SEMA3E, HYLS1, RNASET2, INPP5E, DARS1, WDPCP, PSAP, BCOR, FLII, NPHP1, ZBTB18, BAZ1B, IGBP1, DYNC2I1, TUBB3, CPT2, NEXMIF, MED12,
TRAPPC9, TYR, VPS33B, ARX, GPC4, NSD2, SMARCB1, GJC2, AMER1, ABAT, ARID1B, TCF4, DPYS, SAMHD1, POMGNT1, SUMF1, POLR3A, ACO2, RMND1, ERCC3, NDE1, STAMBP, VPS53, LYRM7, SCO2,
GJA1, SPTAN1, GPSM2, VIPAS39, B9D2, MSH2, MSH6, LAMA1, CASR, MOCS2, RAB3GAP1, SNIP1, CILK1, MCOLN1, GBA2, ACTB, ZBTB20, KCNT1, AMT, PIK3R2, VTI1A, FLVCR2, LETM1, SMARCE1, IBA57,
B9D1, ASPM, PMS2, CREBBP, BRAF, CRPPA, AIMP1, GPC3, RNU4ATAC, SLC35A2, ANKRD11, HEPACAM, TSEN54, BUB1, POMGNT2, CTNNB1, TYMP, MIPOL1, FGFR1, LIG4, ARSA, GLUL, NT5C2, SHH, TMEM165,
PSMB8, AIFM1, SLC6A8, GNAS, IFT80, RFC2, HYCC1, ALX4, TMEM237, PHGDH, CYP2U1, SZT2, FKTN, COX7B, CD96, TUBB2A, PYCR1, LRP2, SPG11, SIX6, TAF2, AHI1, CHMP1A, FGFR2, MID1,
MTFMT, MMUT, CHD7, PIEZO2, MEF2C, GABRD, GPX4, MCPH1, MLC1, MPLKIP, LARGE1, TECPR2, SUCLA2, DYNC1H1, AKT3, MKS1, PANK2, ARID1A, RPGRIP1, ATR, PRNP, RAB23, HESX1, STXBP1, ZEB2,
KIF5C, ERCC6, ARL13B, B3GALNT2, SOX3, PRDM16, TUBB2B
